Transcription factor: ZNF346 (zinc finger protein 346)
Species: Homo sapiens
Database: ChEA3 tissue library, breast
Content: genes co-expressed with the factor in samples of this tissue

Co-expressed genes (300):
KRTAP12-3, RP11-986E7.2, OR5AL1, AL360294.1, C9orf85, CES4A, OR1P1, TECTB, INKA2, ZP3, ESCO1, HNRNPA1P40, RP5-1059H15.1, P2RX6, AC009014.3, CCDC149, RBFOX3, PRDX3P3, KCNK16, LLNLF-136C3.1, LINC02694, NUTM1, AC090505.5, MED15P6, KRT18P4,
AC007136.1, RP11-478B9.3, PRAMEF26, GAMTP2, RP4-593A12.1, TAAR5, MRPS33P3, RP11-544H14.1, RP11-615I2.3, NEK4P2, OR52A1, KRTAP9-3, OLIG3, RFPL3, FEM1AP4, GGT3P, DKKL1, ABC9-43961700F1.1, RNF113B, FAM220BP, IGHV2OR16-5, CDK20, EXOSC3P2, RP11-575G13.3, MTND2P20,
RP11-434C1.5, RP11-295B17.6, CEACAMP5, MYCLP2, TMEM97P2, AC069154.4, OR6C4, RP11-48O20.5, AC073091.2, MIPEPP1, RP11-158L12.2, OR5B3, AKR1D1P1, AKR1B1P6, RP11-88L20.1, RP11-278L15.4, MTCYBP10, RP11-224O19.5, MED15P7, RP11-385M4.3, AF121897.4, KRTAP9-2, AC004987.10, RP11-118D22.3, CTD-2343P13.1,
RP11-21G20.4, CCL17, TMEM273, RP11-359P18.5, GPHA2, AC073150.6, HNRNPA1P69, KRTAP10-10, ANKRD63, RP4-614C10.1, CA15P1, AC007908.1, SOST, RPS12P15, RP4-810F7.1, FLYWCH1P1, RP11-758H6.1, ELOCP32, MAGEB5, MTHFD2P4, RP11-638O6.1, RP11-98L5.5, GGT8P, RP11-427E4.1, RP11-278L15.3,
ZNF16, ANKS6, RP11-98P2.1, ELOCP30, RABL2B, ARL5AP2, GGTLC5P, RP11-272P10.3, GGTLC4P, CTC-327F10.1, GSTA5, FEM1AP2, OTOG, PLEKHD1, OR52B2, REXO1L3P, ZNF587P1, AL133247.3, STRC, IGHV3OR16-16, CCNB1IP1P1, ATOH1, DCAF13P3, HOXB1, QRSL1P2,
UNC93B6, IGKV2OR2-1, RP11-12A20.4, DNAJB3P, FAR2, RP11-366M4.18, CTD-2315A10.2, MTND4P25, RCC2P7, RP4-663N10.3, JADE2, RP4-753D5.3, CCL24, GOLGA2P1, AKR1B10P1, RP11-365D9.1, MTND4P21, CDIPTOSP, CCDC187, TRBV6-4, TEX56P, OR5AK3P, RFPL3S, RP11-138A23.1, FEM1AP1,
TP53TG3GP, RPL7P25, GPR61, STRCP1, VN1R96P, RP11-740D6.3, PRAMEF11, SPATA31C2, OR51R1P, HYAL6P, TBC1D22A, VAX2, RP11-144A16.5, RP11-265D19.7, RP11-813B8.2, AC005077.5, GLI1, BPIFA4P, ZNF526, CTD-2008P7.7, RAB9BP1, CCNT2P1, HCN4, RAET1M, OR4R3P,
SCGB2B2, RP11-228G3.1, ACCS, OR8B12, CTD-2336O2.2, CCDC140, SLC6A17, SIGLEC11, ARGFXP1, CRHR2, PHB1P2, AC004987.9, NUP210P1, CICP13, PIP5K1P2, KRTAP9-8, RP11-428F18.2, RP11-191L9.5, PRPH, MTND6P10, HMGB4, MTND5P23, MROH3P, CFC1B, RP11-249C24.12,
GUCY2GP, ZNF790, YRDCP2, RNF138P2, RP11-505K9.3, NME1P1, CDC20P1, RCC2P5, RP6-186E3.1, RPL5P16, C19orf84, OR51I1, RP11-272M24.2, PHKBP1, OR10AF1P, LILRP1, IGHVIII-67-4, PHB1P14, SPATA22, RP11-507J18.1, RP4-609E1.2, TPTE2, PLA2G10, ACER1, FSD1,
GRAMD4P1, SATL1, RP11-841C19.4, OR51C1, TUBB8P5, GPN2, HAUS8, C1orf94, BNIP3P2, RP3-455E7.1, RPS11P6, GAS2L2, CFL1P7, RILP, EIF2AP4, RP11-344L13.1, SPDYE19P, RP11-96K14.1, AF003529.2, RP3-486D24.1, IL31RA, MTHFD1P1, RP11-163O19.1, STKLD1, ZNF214,
OR7E4P, AC074117.13, AC009541.1, OR10J6P, UBE3AP2, OR10N1P, GOLGA8S, RP3-474G15.1, DDX39BP2, GTF3AP6, UNGP1, BCLAF1P1, RP11-12A20.13, CSTP2, ANKRD33, SNX18P23, RP11-534I8.1, DNAH3, C2CD4D, GGTLC3, OR51E1, KRT18P24, AC213203.1, KRT18P3, KRT18P45,
GPR3, FGF22, TESPA1, RPEP5, PRDM15, ZNF705G, RP11-468N14.10, ST3GAL1P1, TUBBP5, IGHV1OR15-2, CTB-14A14.1, AL928654.7, AC020983.5, PRAMEF25, KLF18, FAM187A, PRAMEF17, ZSCAN10, BCL2L13, RP11-265D19.6, RPL23AP54, PPIAP7, KLF14, PTGER1, RP13-580B18.2
